EGR3 (early growth response 3)
Homo sapiens, DoRothEA, low-confidence levels D and E

Confidence scale: A (highest, curated) to E (lowest, predicted from motifs or co-expression)

Confidence E, positive mode of regulation (462):
SLC25A6, PDCD7, BAIAP3, AKR1D1, B3GALT5, ERG, WDR27, METTL16, LRRC27, ADAMTS4, SNAI1, GPX4, RHOD, TRNT1, NCOA4, HBEGF, ZC2HC1A, CASP7, EGR2, GALNT11, PRELID2, OBI1, SIN3B, KAT7, ZMYM4,
SENP8, HOXB13, DACT1, NIBAN2, SNTG2, FOSL1, MEST, SCN8A, CTDSP2, SLC25A33, LEF1, PTGER2, CAT, BHLHE40, STMN3, SBNO2, ID4, UPF3A, SMO, MALSU1, EML4, MSTO1, REV1, IMPACT, GLIPR1L1,
MYO9A, HLF, BTBD19, FOSB, JUNB, CYB561, DUSP23, ALDH5A1, RNFT1, FBXO2, CPPED1, PIERCE1, ZDHHC17, MTX3, CACNA1H, ADAMTSL2, TAMALIN, BMP8A, SFXN2, RPS6KA1, HNRNPC, MCL1, MROH1, SMS, DPF1,
TTLL1, COTL1, SLC2A3, OSM, PMAIP1, SLC50A1, FBXO31, LRATD2, CD69, UBE2W, PFKP, PAK4, ITGA2, FAM124A, SPAG7, HAS1, ANHX, MRPL30, U2AF1, SCT, TBC1D22A, JDP2, C10orf53, PARD6B, IER2,
PGD, HBM, C14orf132, B3GNT5, EHBP1L1, CSF1R, RPLP2, MORC1, KCNMB4, YPEL2, DNAJB1, PHKA2, NR4A3, SEPTIN10, TNFRSF10D, ZFPM1, ABR, MAD2L2, NYAP1, TNFAIP3, CD200, OSBPL2, UBE2I, MMP28, PRPF40B,
FBXO44, CNOT2, C1QL4, STRADA, FOXN2, ATP6V0A1, VWA1, ARHGAP12, TBC1D10A, TMEM59L, GPR183, COL23A1, TPBGL, MGMT, COX5A, TMED1, MAN1C1, PSIP1, PRSS12, ARHGAP22, HSP90AA1, PACRG, ARL3, DCUN1D4, FAM117A,
CASP3, LYSMD2, SNX25, CASP9, RPUSD4, ZBTB21, IRGC, COLGALT1, BRD2, RGS16, MAFF, JUND, CACNA1A, CCN1, RAPGEF6, RNH1, DOCK6, LMTK2, SLC43A1, CSRNP1, NCK1, TMEM134, SARM1, PTCH1, MRPS2,
LMBR1, KCNK2, GBP1, DLGAP4, MTX2, CXCL2, TRIOBP, DYRK3, AUNIP, PLEC, ALOX5, ARC, NTN1, PLAUR, S1PR3, C2orf15, KDELR3, JADE1, SURF1, DUSP2, CEP72, TMEM185B, IFNGR1, TBX6, ZFP36,
CHD5, LSS, SRF, ECI2, NEURL1, EMP1, SMYD1, C17orf107, SERTAD1, KDM2B, SETX, NR4A2, KDM7A, PTGR1, ALKBH6, NEURL4, MTRES1, TIE1, HES6, XK, CRIP2, LSM14B, FAN1, NAB2, ZC3H12A,
IQCC, THOP1, MYC, CAMK2B, NUP210, CCL2, PKD1, AXIN1, MAPK8, BZW1, ITPRIP, CREB1, FAM131A, INCENP, HIVEP1, FGFRL1, THBS1, CLMN, DPYD, FOXF1, CMIP, DNAJC5, SORCS3, ADAMTS1, NDEL1,
PLEKHA7, ZNF333, CCDC180, ING2, BRD4, LMNA, USF2, PRIMPOL, NSD2, FAM47E, IGF2, IFNAR2, PRKN, ARID4B, NR4A1, TMED9, PLIN5, DYNC1LI1, PPP1R15A, TNF, IFT88, OLR1, MKI67, TRIM62, IL1R1,
USP32, WBP2, GAN, TUBB, MACIR, TMOD2, H3-3A, CARS2, IL6, CCL8, RGS12, GNG7, PLA2G6, SPRY1, BIN3, EEIG1, PDE10A, GPR157, ZNF436, FAIM, SOCS3, FGF22, PEX10, PIBF1, SPINT1,
ZNF250, LMF1, SLC9A2, TEX10, DRC1, DHTKD1, PDE4B, UNC80, TSGA10, DPP6, ETV5, NFKBID, PPARGC1B, EPHA1, PLEKHG2, PTMS, CYB5R3, RCAN1, FBXL4, CDCA4, INAFM1, CFAP300, CBARP, DERL3, ATF3,
C12orf56, SERPINH1, CHAF1B, PDZD4, EGR4, NAB1, PRUNE2, DOLK, AKR7L, RPS2, FAM20B, PLK3, ARID5A, NOTCH3, COMMD5, EGR1, DUSP5, ZCCHC12, KLC3, TRAF4, PREX1, PPP4R4, PDE4C, TSC22D1, ZBTB7A,
NUP188, ETV2, SHH, PRR14L, CCND3, RNF122, PLCD1, TBC1D2, SPATA20, P3H1, BCL6B, HMGB1, ATOSB, PAK3, ARPC4, FNDC5, C10orf55, ARPC4-TTLL3, GGN, STAT1, CREB3L2, NDRG1, TRIO, SLC25A25, CAMTA2,
ST3GAL5, TSPAN17, SPRY4, FSTL3, UCHL3, RNF157, TP73, IGFBP4, TUT7, DDX43, TMC6, ANXA5, STK32C, MCIDAS, HIC2, GJA3, CD83, SCIN, WBP4, ETV3, CORO1C, PLPPR5, LSP1, RASGRP2, FNDC7,
ZNF671, C1orf50, FHL1, FGF18, SELE, PIGP, ATP8A2, CARM1, NPAS4, MNX1, LIF, GATAD2A, CAPZB, DHCR24, ELP5, WRNIP1, SEH1L, PPP2R3A, GGPS1, COMMD6, PRPF39, HSPG2, RAB1A, CH25H, TMEM131,
ZSWIM6, PANX2, TDRKH, PDE4A, CCL3, MAMLD1, EXOC6, KDM6B, SMYD5, SOX5, CDC42BPG, PTGS2, SLC20A1, BTG2, CTDNEP1, SLC39A3, TTC3, RNF144A, UBC, DNALI1, EPHB1, GEM, CLCF1, BAIAP2, DMWD,
TUBA1C, ACRBP, PES1, RNF145, GMIP, LRFN5, OTUD6A, MIDN, TEX2, TECR, RELB, ODC1
